Organism: Drosophila melanogaster
Source: Gene Ontology annotations
Aspect: biological process
Evidence codes: ISS sequence or structural similarity

Genes annotated directly (1):
- Rich (RIC1 homolog): involved in, ISS

Further genes annotated to more specific terms (23):
CG14105, CG6420, CG8209, CG9062, CkIIalpha, crb, CSN4, CSN5, eIF3h, hpo, hpRNA:CR32205, hpRNA:CR33940, lncRNA:Vinr, mir-306, mir-79, mTor, PI31, Svip, Timp, Usp12-46, Usp14, Usp47, Usp8

GO term: negative regulation of protein catabolic process
Any process that stops, prevents or reduces the frequency, rate or extent of protein catabolic process.
Identifier: GO:0042177
Synonyms: down regulation of cellular protein breakdown; down regulation of cellular protein catabolic process; down regulation of cellular protein catabolism; down regulation of cellular protein degradation; down regulation of protein catabolic process; down-regulation of cellular protein breakdown
Parent terms: is a negative regulation of catabolic process; is a regulation of protein catabolic process; is a negative regulation of protein metabolic process
Regulates: negatively regulates protein catabolic process
Child terms with annotated genes: negative regulation of membrane protein ectodomain proteolysis (1); negative regulation of proteasomal protein catabolic process (17); negative regulation of protein catabolic process in the vacuole (1); negative regulation of ubiquitin-dependent protein catabolic process (17)
